Disease: Complete atrioventricular septal defect without ventricular hypoplasia
Species: Homo sapiens
Database: Orphanet rare diseases and associated genes
Identifier: ORPHA:576227
Parent terms: is a Complete atrioventricular septal defect

Associated genes (1):
- MEF2C (myocyte enhancer factor 2C): major susceptibility factor, PMID:35719119
